microRNA set: UTP18
Species: Homo sapiens
Database: miEAA, miRTarBase mature

microRNAs (19):
- hsa-miR-1207-3p
- hsa-miR-1287-5p
- hsa-miR-149-5p
- hsa-miR-193a-3p
- hsa-miR-193b-3p
- hsa-miR-208a-3p
- hsa-miR-208b-3p
- hsa-miR-323a-3p
- hsa-miR-3617-5p
- hsa-miR-4477a
- hsa-miR-4503
- hsa-miR-499a-5p
- hsa-miR-641
- hsa-miR-6792-5p
- hsa-miR-6822-3p
- hsa-miR-760
- hsa-miR-8057
- hsa-miR-877-3p
- hsa-miR-892b
